# Electron Transport Chain Deficiencies, Mitochondrial

Organism: Homo sapiens
Source: DisGeNET, all sources
Class: Disease or Syndrome

Score 0.3 or more (9):
MPV17, NOS2, POLG, SCO1, SOD2, NOL3, FOXRED1, NUBPL, MGME1

Score below 0.1, mostly text-mined (1):
COQ9

UMLS: C0949855
